Organism: Homo sapiens
Source: miEAA, miRTarBase mature

microRNAs (172):
hsa-miR-24-3p, hsa-miR-497-5p, hsa-miR-17-5p, hsa-miR-15b-5p, hsa-miR-6884-5p, hsa-miR-219a-2-3p, hsa-miR-181a-5p, hsa-miR-6720-5p, hsa-miR-200b-3p, hsa-miR-761, hsa-miR-4703-5p, hsa-miR-4668-5p, hsa-miR-2114-5p, hsa-miR-429, hsa-miR-4522, hsa-miR-106b-5p, hsa-let-7f-1-3p, hsa-miR-369-3p, hsa-miR-1228-3p, hsa-miR-519b-3p, hsa-miR-4803, hsa-miR-494-3p, hsa-miR-2110, hsa-miR-512-5p, hsa-miR-4257,
hsa-miR-449a, hsa-miR-4695-5p, hsa-miR-4731-3p, hsa-miR-4725-3p, hsa-miR-424-5p, hsa-miR-4758-3p, hsa-miR-6780b-5p, hsa-miR-4487, hsa-miR-4680-3p, hsa-miR-4519, hsa-miR-335-5p, hsa-miR-542-3p, hsa-miR-4789-5p, hsa-miR-6776-5p, hsa-miR-3151-5p, hsa-miR-4284, hsa-miR-6808-5p, hsa-miR-6742-3p, hsa-let-7b-3p, hsa-miR-8062, hsa-miR-127-5p, hsa-miR-4291, hsa-miR-34a-5p, hsa-miR-519a-3p, hsa-miR-4252,
hsa-miR-1825, hsa-miR-203b-3p, hsa-miR-3681-3p, hsa-miR-181c-5p, hsa-miR-93-5p, hsa-miR-4701-3p, hsa-miR-548au-3p, hsa-miR-1262, hsa-miR-1245b-3p, hsa-miR-20a-5p, hsa-miR-5197-5p, hsa-miR-6512-3p, hsa-miR-7977, hsa-miR-219b-3p, hsa-miR-6796-5p, hsa-miR-4478, hsa-miR-548az-5p, hsa-miR-3664-3p, hsa-miR-98-3p, hsa-miR-558, hsa-miR-5000-5p, hsa-let-7a-3p, hsa-miR-7160-5p, hsa-miR-8079, hsa-miR-3929,
hsa-miR-508-5p, hsa-miR-4491, hsa-miR-106a-5p, hsa-miR-3942-3p, hsa-miR-488-5p, hsa-miR-1827, hsa-miR-6893-5p, hsa-miR-4271, hsa-miR-374a-5p, hsa-miR-380-3p, hsa-miR-633, hsa-miR-1185-2-3p, hsa-miR-34c-5p, hsa-miR-4649-3p, hsa-miR-4801, hsa-miR-195-5p, hsa-miR-940, hsa-miR-575, hsa-miR-379-3p, hsa-miR-1264, hsa-miR-7843-3p, hsa-miR-26b-5p, hsa-miR-4768-3p, hsa-miR-103a-3p, hsa-miR-4447,
hsa-miR-5699-5p, hsa-miR-4472, hsa-miR-218-5p, hsa-miR-8485, hsa-miR-6736-5p, hsa-miR-548t-5p, hsa-miR-3160-3p, hsa-miR-519c-3p, hsa-miR-4302, hsa-miR-181d-5p, hsa-miR-7703, hsa-miR-665, hsa-miR-1185-1-3p, hsa-miR-491-5p, hsa-miR-138-2-3p, hsa-miR-200c-3p, hsa-miR-299-3p, hsa-miR-20b-5p, hsa-miR-181b-5p, hsa-miR-92a-3p, hsa-miR-548e-5p, hsa-miR-6849-3p, hsa-miR-5692c, hsa-miR-4639-5p, hsa-miR-4666a-3p,
hsa-miR-766-3p, hsa-miR-4793-3p, hsa-miR-3611, hsa-miR-661, hsa-miR-4495, hsa-miR-636, hsa-miR-944, hsa-miR-214-3p, hsa-miR-4433a-3p, hsa-miR-342-3p, hsa-miR-383-3p, hsa-miR-371b-3p, hsa-miR-6838-5p, hsa-miR-15a-5p, hsa-miR-922, hsa-miR-3619-5p, hsa-miR-449b-5p, hsa-miR-5692b, hsa-miR-4786-3p, hsa-miR-510-5p, hsa-miR-4676-5p, hsa-miR-6742-5p, hsa-miR-3189-5p, hsa-miR-526b-3p, hsa-miR-4657,
hsa-miR-1245a, hsa-miR-381-3p, hsa-let-7f-2-3p, hsa-miR-3664-5p, hsa-miR-4539, hsa-miR-5588-3p, hsa-miR-3120-3p, hsa-miR-5690, hsa-miR-300, hsa-miR-16-5p, hsa-miR-6847-5p, hsa-miR-374b-5p, hsa-miR-485-5p, hsa-miR-128-3p, hsa-miR-5586-5p, hsa-miR-411-3p, hsa-miR-519d-3p, hsa-miR-6124, hsa-miR-3942-5p, hsa-miR-4699-5p, hsa-miR-4722-5p, hsa-miR-216a-3p

microRNA set: SHOC2
